Curated Gene Ontology annotations of one organism
Evidence codes: ISS sequence or structural similarity

absorption of visible light (biological process, GO:0016038)
- RHO (Rhodopsin): involved in, ISS

negative regulation of cell population proliferation (biological process, GO:0008285)
- TGFB1 (Transforming growth factor beta): involved in, ISS

negative regulation of gene expression (biological process, GO:0010629)
- TGFB1: involved in, ISS

positive regulation of cell population proliferation (biological process, GO:0008284)
- TGFB1: involved in, ISS

positive regulation of epithelial to mesenchymal transition (biological process, GO:0010718)
- TGFB1: involved in, ISS

positive regulation of fibroblast migration (biological process, GO:0010763)
- TGFB1: involved in, ISS

protein folding (biological process, GO:0006457)
- PPIB (Peptidyl-prolyl cis-trans isomerase): involved in, ISS

response to cold (biological process, GO:0009409)
- HSPA2 (Heat shock-related 70 kDa protein 2): involved in, ISS

response to heat (biological process, GO:0009408)
- HSPA2: involved in, ISS
- CKM (Creatine kinase M-type): involved in, ISS

response to light stimulus (biological process, GO:0009416)
- GNAT1 (Guanine nucleotide-binding protein G(T) subunit alpha-1): involved in, ISS (part of pinealocyte; part of pineal body)

transforming growth factor beta receptor signaling pathway (biological process, GO:0007179)
- TGFB1: involved in, ISS

RNA polymerase II cis-regulatory region sequence-specific DNA binding (molecular function, GO:0000978)
- NRF1 (Nuclear respiratory factor 1 NLS/DNA-binding dimerisation domain-containing protein): enables, ISS

creatine kinase activity (molecular function, GO:0004111)
- CKM: enables, ISS

peptidyl-prolyl cis-trans isomerase activity (molecular function, GO:0003755)
- PPIB: enables, ISS

protein binding (molecular function, GO:0005515)
- PPIB: enables, ISS

protein homodimerization activity (molecular function, GO:0042803)
- NRF1: enables, ISS

cytoskeleton (cellular component, GO:0005856)
- ACTB (Actin, cytoplasmic 1): located in, ISS

dense body (cellular component, GO:0097433)
- ACTB: located in, ISS

extracellular region (cellular component, GO:0005576)
- CKM: located in, ISS

focal adhesion (cellular component, GO:0005925)
- ACTB: located in, ISS

membrane (cellular component, GO:0016020)
- GNAT1: located in, ISS (part of pinealocyte; part of pineal body)

nucleus (cellular component, GO:0005634)
- NRF1: located in, ISS

plasma membrane (cellular component, GO:0005886)
- ACTB: located in, ISS

protein-containing complex (cellular component, GO:0032991)
- PPIB: part of, ISS

Organism: Camelus ferus
